Organism: Danio rerio
Source: Alliance of Genome Resources disease annotations
Evidence codes: IEA electronic annotation

Associated genes (1):
- txn2 (thioredoxin 2): implicated via orthology, IEA based on TXN2 (Hsa)

Disease: combined oxidative phosphorylation deficiency 29
A combined oxidative phosphorylation deficiency that has material basis in homozygous or compound heterozygous mutation in the TXN2 gene on chromosome 22q12.3.
Identifier: DOID:0111501
Synonyms: COXPD29; TXN2-RELATED CONDITION
Parent terms: is a autosomal recessive disease; is a combined oxidative phosphorylation deficiency
